Disease: tubulinopathy
Species: Rattus norvegicus
Database: Rat Genome Database disease ontology annotations
Description: A congenital nervous system abnormality characterized by complex cortical malformations including in most cases dysmorphic basal ganglia that has material basis in mutation in one or more of the tubulin genes.
Identifier: DOID:0112227
Parent terms: is a autosomal genetic disease; is a congenital nervous system abnormality
Evidence codes: ISO sequence orthology; ISS sequence or structural similarity

Genes annotated directly (2):
- Tubb2b (tubulin, beta 2B class IIb): ISO from ClinVar PMID:28492532
- Tuba1a (tubulin, alpha 1A): ISO from ClinVar PMID:18414213; ISS from MouseDO
